Sorex monticolus: curated Gene Ontology annotations
Source: UniProt-GOA
Evidence codes: ISS sequence or structural similarity

mitochondrial inner membrane (cellular component, GO:0005743)
- MT-CYB (Cytochrome b): located in, ISS
